# fatty acid catabolic process (GO:0009062)

Organism: Caenorhabditis elegans
Source: WormEnrichr library GO Biological Process 2018
Set type: genes annotated to a Gene Ontology biological process

Genes (30):
- abhd-3.1 (AB hydrolase-1 domain-containing protein)
- abhd-3.2 (AB hydrolase-1 domain-containing protein;Protein abhd-3.2)
- acaa-2 (3-ketoacyl-CoA thiolase, mitochondrial)
- acdh-10 (putative medium-chain specific acyl-CoA dehydrogenase 10, mitochondrial)
- acdh-7 (Medium-chain specific acyl-CoA dehydrogenase, mitochondrial)
- acdh-8 (medium-chain acyl-CoA dehydrogenase)
- C17C3.1 (Acyl-coenzyme A thioesterase 8)
- C17C3.3 (Acyl-coenzyme A thioesterase 8)
- C32E8.9 (Ethylmalonyl-CoA decarboxylase)
- C37H5.13 (Acetyltransferase;Acyl-coenzyme A thioesterase 8;RRM_2 domain-containing protein)
- cpt-2 (Calponin-homology (CH) domain-containing protein;Choline/carnitine acyltransferase domain-containing protein)
- D2021.4 (Acyl-CoA thioesterase-like C-terminal domain-containing protein;HotDog ACOT-type domain-containing protein)
- ech-1.1 (Trifunctional enzyme subunit alpha, mitochondrial)
- ech-1.2 (Trifunctional enzyme subunit alpha, mitochondrial)
- ech-4 (Delta(3),Delta(2)-enoyl-CoA isomerase)
- ech-5 (Enoyl-CoA hydratase, mitochondrial)
- ech-6 (putative enoyl-CoA hydratase, mitochondrial)
- ech-7 (putative enoyl-CoA hydratase, mitochondrial)
- ech-8 (Enoyl-CoA Hydratase)
- ech-9 (Enoyl-CoA Hydratase)
- F25E2.3 (Acyl-CoA thioesterase II)
- hach-1 (3-hydroxyisobutyryl-CoA hydrolase, mitochondrial)
- hacl-1 (2-hydroxyacyl-CoA lyase)
- hadb-1 (putative 3-ketoacyl-CoA thiolase)
- kat-1 (Acetyl-CoA acetyltransferase homolog, mitochondrial)
- lpin-1 (LNS2/PITP domain-containing protein)
- maoc-1 (MaoC-like domain-containing protein)
- T02G5.7 (Acetyl-CoA C-acetyltransferase)
- Y87G2A.2 (Acyl-coenzyme A thioesterase 8)
- ZK550.6 (putative phytanoyl-CoA dioxygenase)
